SULFASUCCINAMIDE
Homo sapiens, Probes & Drugs

Targets (6):
- CA14 (carbonic anhydrase 14): biochemical pActivity 8.21
- CA12 (carbonic anhydrase 12): biochemical pActivity 9.28
- CA9 (carbonic anhydrase 9): biochemical pActivity 7.89
- CA2 (carbonic anhydrase 2): biochemical pActivity 7.74
- CA1 (carbonic anhydrase 1): biochemical pActivity 6.6
- CA4 (carbonic anhydrase 4): biochemical pActivity 6.31
